RASA2 (Homo sapiens): relations recorded in curated interaction databases

RASA2 interacts with AFF4 (BioGRID) [PMID 33961781]; AGTPBP1 (BioGRID) [PMID 33961781]; ARRB2 (BioGRID) [PMID 33961781]; ATG16L1 (BioGRID) [PMID 30196744]; CD6 (BioGRID) [PMID 33961781]; DKC1 (BioGRID) [PMID 33961781]; F8A1 (BioGRID) [PMID 33961781]; F8A2 (BioGRID) [PMID 33961781]; F8A3 (BioGRID) [PMID 33961781]; GAPVD1 (BioGRID) [PMID 26344197]; GNA12 (HPRD) [PMID 9796816]; HDGFL2 (BioGRID) [PMID 33961781]; HNRNPL (BioGRID) [PMID 28611215]; HRAS (BioGRID) [PMID 30655611]; KLHL7 (BioGRID) [PMID 33961781]; MLLT3 (BioGRID) [PMID 33961781]; MYC (BioGRID) [PMID 29467282]; NBN (BioGRID) [PMID 33961781]; NOLC1 (BioGRID) [PMID 33961781]; NR3C1 (BioGRID) [PMID 31182584]; PIP4K2C (BioGRID) [PMID 33961781]; SEPTIN9 (BioGRID) [PMID 30975701]; SH3PXD2B (BioGRID) [PMID 33961781]; TCOF1 (BioGRID) [PMID 33961781]; TOE1 (BioGRID) [PMID 33961781].
RASA2 interacts with WDR70 (BioGRID) [PMID 33961781]; ZMYM1 (BioGRID) [PMID 33961781].